mapkap1
Homo sapiens, Harmonizome dataset GeneRIF Biological Term Annotations

mitogen-activated protein kinase associated protein 1. This gene encodes a protein that is highly similar to the yeast SIN1 protein, a stress-activated protein kinase. Alternatively spliced transcript variants encoding distinct isoforms have been described. Alternate polyadenylation sites as well as alternate 3' UTRs have been identified for transcripts of this gene. [provided by RefSeq, Jul 2008] (NCBI Entrez Gene Database, 79109)

Set type: biological term
Association: gene-biological term associations from literature-supported statements describing functions of genes
Measurement: association by literature curation

Genes (12):
MAPK14 SERPINE1 MAPK3 FOS GJA1 JUN IL1B MAPK8 NFKB1 TNF MAPK1 CXCL8
